Organism: Rattus norvegicus
Source: miEAA, KEGG mature

microRNAs (9):
- rno-miR-1-3p
- rno-miR-15b-5p
- rno-miR-16-5p
- rno-miR-26b-5p
- rno-miR-29a-3p
- rno-miR-322-5p
- rno-miR-34a-5p
- rno-miR-503-5p
- rno-miR-98-5p

microRNA set: Hedgehog signaling pathway
